TERFENADINE
Homo sapiens, Harmonizome dataset DGIdb Drug Targets 2026

Link: https://dgidb.org/results?searchType=drug&searchTerms=TERFENADINE
Set type: drug
Association: protein-drug associations by data aggregation and curation
Measurement: association by data aggregation

Genes (14):
- CYP2J2 (cytochrome P450 family 2 subfamily J member 2)
- CD86 (CD86 molecule)
- KCNA5 (potassium voltage-gated channel subfamily A member 5)
- TAC1 (tachykinin precursor 1)
- KCNH1 (potassium voltage-gated channel subfamily H member 1)
- CSF2 (colony stimulating factor 2)
- CXCL8 (C-X-C motif chemokine ligand 8)
- HRH1 (histamine receptor H1)
- ABCB1 (ATP binding cassette subfamily B member 1)
- THPO (thrombopoietin)
- HTT (huntingtin)
- MTOR (mechanistic target of rapamycin kinase)
- KCNH2 (potassium voltage-gated channel subfamily H member 2)
- GMNN (geminin DNA replication inhibitor)
